negative regulation of cholangiocyte proliferation
Rattus norvegicus, Gene Ontology annotations

Any process that stops, prevents or reduces the frequency, rate or extent of cholangiocyte proliferation.

Identifier: GO:1904055
Synonyms: down regulation of cholangiocyte proliferation; down regulation of hepatoblast proliferation; down-regulation of cholangiocyte proliferation; down-regulation of hepatoblast proliferation; downregulation of cholangiocyte proliferation; downregulation of hepatoblast proliferation
Parent terms: is a negative regulation of epithelial cell proliferation; is a regulation of cholangiocyte proliferation
Regulates: negatively regulates cholangiocyte proliferation
Aspect: biological process
Evidence codes: IDA direct assay

Genes annotated directly (1):
- Nppb (natriuretic peptide B): involved in, IDA PMID:28416225
